Organism: Mus musculus
Source: miEAA, GO Annotations indirect mature

microRNAs (7):
mmu-miR-5101, mmu-miR-126a-5p, mmu-miR-669b-5p, mmu-miR-124-3p, mmu-miR-335-3p, mmu-miR-30e-5p, mmu-miR-129-5p

microRNA set: tetrahydrofolate metabolic process (GO:0046653)
